Organism: Homo sapiens
Source: Gene Ontology annotations
Aspect: cellular component
Evidence codes: IBA biological aspect of ancestor; IDA direct assay; IEA electronic annotation; ISS sequence or structural similarity

Genes annotated directly (4):
- MAP3K5 (mitogen-activated protein kinase kinase kinase 5): part of, IDA (existence overlaps response to endoplasmic reticulum stress) PMID:12050113; IDA (existence overlaps response to endoplasmic reticulum stress) PMID:23000344
- ERN1 (endoplasmic reticulum to nucleus signaling 1): part of, IDA (existence overlaps response to endoplasmic reticulum stress) PMID:23000344; IBA
- ERN2 (endoplasmic reticulum to nucleus signaling 2): part of, ISS (existence overlaps response to endoplasmic reticulum stress); IBA; IEA
- TRAF2 (TNF receptor associated factor 2): part of, IDA (existence overlaps response to endoplasmic reticulum stress) PMID:23000344; IBA; IEA

GO term: IRE1-TRAF2-ASK1 complex
A protein complex of the endoplasmic reticulum membrane that consists of IRE1 (Inositol-requiring enzyme-1), TRAF2 (TNF receptor-associated factor 2) and ASK1 (Apoptosis signal-regulating kinase 1, a MAP3K).
Identifier: GO:1990604
Parent terms: is a membrane protein complex; is a endoplasmic reticulum protein-containing complex; part of endoplasmic reticulum membrane
